Relations of Homo sapiens CCNF in MSigDB transcription factor motif sets, through Pathway Commons

CCNF has its expression controlled by NRF1; POU3F1.